Organism: Homo sapiens
Source: miEAA, GO Annotations indirect mature

microRNAs (40):
hsa-miR-124-3p, hsa-miR-1252-3p, hsa-miR-126-3p, hsa-miR-1277-5p, hsa-miR-130b-5p, hsa-miR-183-5p, hsa-miR-190a-3p, hsa-miR-202-3p, hsa-miR-21-5p, hsa-miR-221-3p, hsa-miR-26a-5p, hsa-miR-29b-3p, hsa-miR-29c-3p, hsa-miR-3124-3p, hsa-miR-324-3p, hsa-miR-335-5p, hsa-miR-3646, hsa-miR-410-3p, hsa-miR-4753-3p, hsa-miR-4768-5p, hsa-miR-484, hsa-miR-495-3p, hsa-miR-5011-5p, hsa-miR-5092, hsa-miR-514a-3p,
hsa-miR-514b-3p, hsa-miR-5571-5p, hsa-miR-5688, hsa-miR-580-5p, hsa-miR-628-3p, hsa-miR-6833-3p, hsa-miR-6844, hsa-miR-6873-3p, hsa-miR-7-5p, hsa-miR-7158-5p, hsa-miR-8064, hsa-miR-8485, hsa-miR-92a-3p, hsa-miR-940, hsa-miR-95-5p

microRNA set: canonical Wnt signaling pathway involved in regulation of cell proliferation (GO:0044340)
